# tooth and nail syndrome

Organism: Homo sapiens
Source: Alliance of Genome Resources disease annotations
Evidence codes: IAGP association of genotype and phenotype

A syndrome that affects the teeth, nails, hair, and/or skin. It is characterized by absence (hypodontia) and/or malformation of certain primary (deciduous) and secondary (permanent) teeth occurring in association with improper development of the nails, particularly the toenails.

Associated genes (1):
- MSX1 (msh homeobox 1): implicated, IAGP

Identifier: DOID:6678
Synonyms: dysplasia of nails with hypodontia; ECTD3; ECTODERMAL DYSPLASIA 3, TOOTH/NAIL TYPE; ECTODERMAL DYSPLASIA 3, WITKOP TYPE; hypoplastic enamel-onycholysis-hypohidrosis syndrome; nail dysplasia with hypodontia
Parent terms: is a anodontia; is a syndrome; is a Malformed Nails
